REPIN1 (replication initiator 1)
Homo sapiens, ChEA3 tissue library, skin

Content: genes co-expressed with the factor in samples of this tissue

Co-expressed genes (300):
BTBD2, SLC4A2, PKN1, IRF2BP1, LLGL1, CSNK1G2, TAB1, ZNF865, STRN4, TAOK2, MBD3, STARD3, MAZ, INTS1, SZRD1, CALM3, SIX5, TMEM259, LZTS2, MTA1, MAF1, KHSRP, MEGF8, PIK3R2, FKBP8,
LRFN4, PPP5C, PRKCSH, OGFR, CARM1, PIGQ, MGRN1, WIZ, USP19, TAF6L, RALY, TP53I13, PFKL, CNOT3, BAG6, PRRC2A, CCDC106, CDK16, CLPTM1, SCAF1, TELO2, SELENON, ZNF512B, PPP6R1, HCFC1,
DHX30, TBC1D9B, ZC3H7B, WDR6, RAB11FIP3, SPINDOC, TMEM198, RABL6, DAG1, SCYL1, CCAR2, SDF4, TMEM129, AKT1, RBM15B, RANBP3, NUCB1, TMUB1, CD276, SNRNP70, BSG, FZR1, NELFB, ATXN7L3, ZNF787,
PGAP6, PTOV1, INPPL1, AP2A1, RNF40, MAN2B1, MED16, ZBTB12, CORO1B, REXO1, TMEM184B, DCAF15, ARFGAP1, U2AF2, RAVER1, PCNX3, MLLT1, PLCG1, LRP3, SEPTIN9, ABHD12, INO80E, PTBP1, PLXNB2, NLGN2,
PSKH1, FASTK, GRINA, ABL1, CDIPT, FAM234A, SF3A2, CPSF1, FBXL19, TMEM94, MGAT4B, SLC38A10, GANAB, MGAT1, PPP4C, ANAPC2, FAAP100, H2AX, EDC4, PTPA, GPAA1, SCAP, UPF1, FLOT1, PPP1R9B,
TMEM250, HNRNPUL2-BSCL2, GPS1, RAB5C, MXD4, EXOC7, USP20, ACIN1, CENPB, SMARCB1, GNAI2, GGT7, GNAS, ELK1, NSMF, NEURL4, PNPLA2, RHOT2, GLYR1, PPP1R12C, LMF2, SYMPK, DTX3, ABCA2, PTMS,
CHPF2, UBE2J2, EEF2, SSBP4, ARHGDIA, SMG5, GDI1, NACC1, SENP3, TBKBP1, UBTF, SGTA, DLG4, GJD3, GNB2, AKT2, CMTR1, MAP2K2, DDX54, RAB1B, USF2, CAPN15, MTCH1, TAF6, ZNF358,
KCTD17, ZNF428, STK11, PBX2, AKT1S1, USP5, SART1, CIC, HGS, HIRA, KLHDC3, LONP1, WDTC1, MAPKAPK2, PLEKHM2, PRKACA, ZNF653, SF3A1, FAM171A2, RCC1L, ADGRB2, GNA11, SIPA1, TMEM121, TMEM240,
CTB-50L17.10, RAB11B, ATP13A1, EGLN2, NDOR1, PNPLA6, RP11-603B24.2, SBF1, CDC37, SLC39A7, PLD3, ABHD17A, E2F4, PRPF19, GNA12, GFER, ARHGEF25, XAB2, ZC3H3, CIZ1, ATXN2L, MED24, GNL1, TNPO2, LEMD2,
TRIM28, FBXW5, CLIP2, SETD1A, DAPK3, ATN1, BAHD1, TRAF7, TSPAN4, ADCY6, PYGO2, VAC14, HNRNPUL1, PTPN23, RAB35, TRIOBP, SIN3B, COPE, SRRT, ATAD3A, KEAP1, UBA1, NCLN, PPP2R1A, NADK,
TCF3, ZNRF2P1, SRCAP, PI4KB, CHERP, ZBTB45, ZER1, SEC61A1, BCAR1, SND1, PIP5K1C, DGKZ, PTPRS, EPN1, ITM2C, TRPC4AP, MAML1, ADAT3, INF2, POLD1, ADD1, GAA, ZNF777, IP6K1, CUL7,
YKT6, HSF1, PHC2, UBE2M, CTBP1, RUSF1, VARS2, SF3B2, FLNA, MED25, SURF4, APH1A, EML3, TSC22D4, RBM42, GSK3A, MEN1, ATP6AP1, LRWD1, TRIR, DHX37, SORBS3, OS9, SYDE1, DMPK
